Organism: Homo sapiens
Source: Enrichr library GO Biological Process 2026
Set type: genes annotated to a Gene Ontology biological process
Resource: http://www.geneontology.org/

Genes (24):
- CALR (calreticulin)
- CARM1 (coactivator associated arginine methyltransferase 1)
- DDRGK1 (DDRGK domain containing 1)
- DDX5 (DEAD-box helicase 5)
- DNAAF4 (dynein axonemal assembly factor 4)
- EP300 (EP300 lysine acetyltransferase)
- HDAC6 (histone deacetylase 6)
- KDM1A (lysine demethylase 1A)
- KDM4C (lysine demethylase 4C)
- KDM5D (lysine demethylase 5D)
- LATS1 (large tumor suppressor kinase 1)
- NR0B1 (nuclear receptor subfamily 0 group B member 1)
- PARK7 (Parkinsonism associated deglycase)
- PKN1 (protein kinase N1)
- PRMT2 (protein arginine methyltransferase 2)
- RNF14 (ring finger protein 14)
- RNF6 (ring finger protein 6)
- SAFB2 (scaffold attachment factor B2)
- TRIM68 (tripartite motif containing 68)
- UBA5 (ubiquitin like modifier activating enzyme 5)
- UFL1 (UFM1 specific ligase 1)
- UFM1 (ubiquitin fold modifier 1)
- UFSP2 (UFM1 specific peptidase 2)
- USP26 (ubiquitin specific peptidase 26)

Set: Regulation of Intracellular Steroid Hormone Receptor Signaling Pathway (GO:0033143)
